# regulation of synapse organization (GO:0050807)

Organism: Drosophila melanogaster
Source: FlyEnrichr library GO Biological Process 2018
Set type: genes annotated to a Gene Ontology biological process

Genes (43):
Act57B, Ada2b, alpha-Spec, Aplip1, Atg1, Atx2, bchs, beta-Spec, CASK, CG6048, Cyfip, DIP-gamma, dpr11, drpr, Dysb, Fmr1, gig, hiw, Lrrk, ND-20, Nlg2, Nrx-1, Nup75, p38b, Pi3K92E,
ppk30, Rab11, Rac1, RtGEF, S6k, S6kII, Sod1, spas, stan, TBPH, Ten-a, Ten-m, Thor, Tip60, mTor, Tsc1, unc-104, wnd
